microRNA set: Sytl2
Species: Mus musculus
Database: miEAA, miRTarBase mature

microRNAs (1):
mmu-miR-324-3p
